inorganic cation transmembrane transport (GO:0098662)
Saccharomyces cerevisiae, YeastEnrichr library GO Biological Process 2018

Set type: genes annotated to a Gene Ontology biological process

Genes (23):
FTR1 PIC2 VNX1 YKE4 PMA2 PMR1 VMA3 FET3 ZRT1 NHX1 FET4 GDT1 YLH47 SIA1 VCX1 MRX19 ATX2 MDM38 PMA1 FTH1 ZRT3 NHA1 ZRT2
